GeneRIF Biological Term Annotations
Organism: Homo sapiens
Source: Harmonizome
Statements describing functions of genes distilled from biomedical publications

## sst2a
Genes: ARRB1, PPP1CB, SSTR1, SSTR2, SSTR3

## nanobody
Genes: CA9, ERBB2

## use1
unconventional SNARE in the ER 1 homolog (S. cerevisiae).  (NCBI Entrez Gene Database, 55850)
Genes: CDC34, UBD, UBE2Z, USE1

## glycogenin
Genes: GYG1, TRIM7

## sorbitol
Genes: AKR1B1, BCL2, FUS, PKD1, PLAGL1, SORD

## snf2
Genes: INO80, PCNA, RAD21, ZRANB3

## sod17958a
Genes: SOD1, SOD2

## murf2
Genes: TRIM63, TTN

## pelviureteric
Genes: TSHZ2, TSHZ3

## sec12
Genes: MIA2, PREB

## sgiii
Genes: CHMP2B, HNP1, SCG3

## discoideum
Genes: SYK, TSC1, TSC2, WASF1

## imidazole
Genes: ANG, B2M

## pexg
Genes: CNTNAP2, LOXL1

## pyridoxamine
A monohydroxypyridine that is pyridine substituted by a hydroxy group at position 3, an aminomethyl group at position 4, a hydroxymethyl group at position 5 and a methyl group at position 2. (Chemical Entities of Biological Interest Ontology, CHEBI_16410)
Genes: BCAT2, ENO3

## creveld
Genes: EVC, EVC2

## pbk1
Genes: PLAU, RSL1D1

## sgk223
Genes: PEAK1, PRAG1

## pulpitis
Genes: MMP9, PDLIM7

## lag1
Genes: CCL4, CERS1, NOTCH1, NOTCH2, RBPJ, TNFSF13B

## magec2336344
Genes: PSMB8, PSMB9

## mir18396182
Genes: CDKN1A, MIR182, MIR183, MIR96, ZEB1

## trp14
Genes: DYNLL1, TXNDC17, TXNRD1

## eoi
Genes: DLK1, MEG3

## fam21
Genes: WASHC2C, VPS35, WASHC1, WASH6P

## sh3sh2
Genes: ABL1, BCR, GRB2, HCK, SLA2, STAT5B

## periocular
Genes: CDKN2A, EGFR, FOXL2, NOTCH1

## tachypnea
Very rapid breathing. (Human Phenotype Ontology, HP_0002789)
Genes: ADRB1, ADRB2, NPPB, PGR, SGK1

## rounded
Genes: BRMS1, COL2A1, ECT2, KIT, PLK1, SRC

## sox2ot
Genes: POU5F1, SOX2-OT

